# NAD+-protein-cysteine ADP-ribosyltransferase activity

Organism: Homo sapiens
Source: Gene Ontology annotations
Aspect: molecular function
Evidence codes: EXP inferred from experiment; IDA direct assay; IEA electronic annotation

Catalysis of the reaction: L-cysteinyl-[protein] + NAD+ = H+ + nicotinamide + S-(ADP-D-ribosyl)-L-cysteinyl-[protein].

Genes annotated directly (6):
- PARP11 (poly(ADP-ribose) polymerase family member 11): enables, EXP PMID:25043379; IEA
- PARP12 (poly(ADP-ribose) polymerase family member 12): enables, EXP PMID:25043379; IEA
- PARP6 (poly(ADP-ribose) polymerase family member 6): enables, IDA PMID:25043379; IEA
- PARP8 (poly(ADP-ribose) polymerase family member 8): enables, EXP PMID:25043379; IEA
- SIRT4 (sirtuin 4): enables, EXP PMID:17715127; IEA
- TIPARP (TCDD inducible poly(ADP-ribose) polymerase): enables, IDA PMID:30373764; IEA

Identifier: GO:0140803
Parent terms: is a NAD+-protein mono-ADP-ribosyltransferase activity
